streptococcal meningitis
Homo sapiens, Rat Genome Database disease ontology annotations

A bacterial meningitis that has material basis in streptococcal bacteria.

Identifier: DOID:11574
Parent terms: is a bacterial meningitis
Evidence codes: ISO sequence orthology

Genes annotated directly (2):
- POLDIP2 (DNA polymerase delta interacting protein 2): treatment, ISO PMID:32790044
- MIR146A (microRNA 146a): ISO PMID:26155141
